GO term: nitric oxide metabolic process
Species: Homo sapiens
Database: Gene Ontology annotations
Description: The chemical reactions and pathways involving nitric oxide, nitrogen monoxide (NO), a colorless gas only slightly soluble in water.
Identifier: GO:0046209
Synonyms: nitric oxide metabolism
Parent terms: is a reactive nitrogen species metabolic process
Child terms with annotated genes: nitric oxide biosynthetic process (16); nitric oxide catabolic process (2)
Aspect: biological process
Evidence codes: IEA electronic annotation; IMP mutant phenotype; TAS traceable author statement

Genes annotated directly (5):
- CPS1 (carbamoyl-phosphate synthase 1): involved in, IMP PMID:14718356
- CYP1A1 (cytochrome P450 family 1 subfamily A member 1): involved in, IEA
- PPARA (peroxisome proliferator activated receptor alpha): involved in, IEA
- SOD3 (superoxide dismutase 3): involved in, IMP PMID:12933702; IEA
- TLR6 (toll like receptor 6): involved in, IEA

Genes annotated directly: involved in, TAS (8):
- AKT1 (AKT serine/threonine kinase 1)
- CAV1 (caveolin 1)
- CYGB (cytoglobin)
- DDAH1 (dimethylarginine dimethylaminohydrolase 1)
- HSP90AA1 (heat shock protein 90 alpha family class A member 1)
- NOS3 (nitric oxide synthase 3)
- NOSIP (nitric oxide synthase interacting protein)
- ZDHHC21 (zDHHC palmitoyltransferase 21)

Further genes annotated to more specific terms (14):
- NQO1 (NAD(P)H quinone dehydrogenase 1)
- MTARC2 (mitochondrial amidoxime reducing component 2)
- GCH1 (GTP cyclohydrolase 1)
- ARG2 (arginase 2)
- SPR (sepiapterin reductase)
- NOS1 (nitric oxide synthase 1)
- NOS1AP (nitric oxide synthase 1 adaptor protein)
- NOS2 (nitric oxide synthase 2)
- CYB5R3 (cytochrome b5 reductase 3)
- CYP1B1 (cytochrome P450 family 1 subfamily B member 1)
- CYB5B (cytochrome b5 type B)
- SLC7A6 (solute carrier family 7 member 6)
- MTARC1 (mitochondrial amidoxime reducing component 1)
- POR (cytochrome p450 oxidoreductase)
